# glycosaminoglycan biosynthetic process (GO:0006024)

Organism: Mus musculus
Source: miEAA, GO Annotations indirect mature

microRNAs (33):
mmu-let-7b-5p, mmu-miR-149-5p, mmu-miR-15a-5p, mmu-miR-1896, mmu-miR-210-5p, mmu-miR-25-3p, mmu-miR-29a-3p, mmu-miR-29b-1-5p, mmu-miR-3082-5p, mmu-miR-3084-3p, mmu-miR-32-5p, mmu-miR-329-3p, mmu-miR-340-5p, mmu-miR-362-3p, mmu-miR-363-3p, mmu-miR-367-3p, mmu-miR-374b-5p, mmu-miR-466f-3p, mmu-miR-466l-3p, mmu-miR-466q, mmu-miR-467f, mmu-miR-590-3p, mmu-miR-592-5p, mmu-miR-6380, mmu-miR-669c-3p,
mmu-miR-669n, mmu-miR-676-3p, mmu-miR-6934-3p, mmu-miR-7036a-3p, mmu-miR-7052-3p, mmu-miR-7211-5p, mmu-miR-92a-3p, mmu-miR-92b-3p
